microRNA set: SH2 domain binding (GO:0042169)
Species: Mus musculus
Database: miEAA, GO Annotations indirect mature

microRNAs (63):
mmu-miR-882, mmu-miR-190a-5p, mmu-miR-741-3p, mmu-miR-298-5p, mmu-miR-223-3p, mmu-miR-181a-5p, mmu-miR-15a-5p, mmu-miR-221-3p, mmu-miR-665-3p, mmu-miR-297a-5p, mmu-miR-106a-5p, mmu-miR-3082-5p, mmu-miR-26a-5p, mmu-miR-7b-5p, mmu-miR-149-5p, mmu-miR-9-5p, mmu-miR-126a-3p, mmu-miR-495-3p, mmu-miR-675-3p, mmu-miR-344e-3p, mmu-miR-1195, mmu-miR-136-5p, mmu-miR-185-5p, mmu-miR-344d-3p, mmu-miR-451a,
mmu-miR-743b-3p, mmu-miR-758-3p, mmu-miR-375-3p, mmu-miR-410-3p, mmu-miR-709, mmu-miR-324-3p, mmu-miR-804, mmu-miR-690, mmu-miR-582-5p, mmu-miR-369-3p, mmu-miR-374b-5p, mmu-miR-222-3p, mmu-miR-301b-3p, mmu-miR-3473a, mmu-miR-3089-5p, mmu-miR-24-3p, mmu-miR-30e-5p, mmu-miR-129-5p, mmu-miR-193b-3p, mmu-miR-297c-5p, mmu-miR-340-5p, mmu-miR-139-5p, mmu-miR-7a-5p, mmu-miR-93-5p, mmu-miR-17-5p,
mmu-miR-743a-3p, mmu-miR-297b-5p, mmu-miR-145a-5p, mmu-miR-1194, mmu-let-7b-5p, mmu-miR-669k-3p, mmu-miR-20a-5p, mmu-miR-541-5p, mmu-miR-5098, mmu-miR-425-5p, mmu-miR-1192, mmu-miR-669h-3p, mmu-miR-759
